CT47A4 (Homo sapiens): relations recorded in curated interaction databases

CT47A4 interacts with CSAG2 (IntAct) [PMID 32761762]; CSAG3 (IntAct) [PMID 32761762].